Organism: Homo sapiens
Source: Enrichr library NCI-60 Cancer Cell Lines
Set type: genes highly expressed in a cancer cell line relative to other lines
Resource: http://biogps.org/downloads/

Genes (238):
SYT17, TMF1, QTMAN, SMAD7, RCOR1, PHIP, ASRGL1, GCNT1, USP25, QKI, COPS4, PDLIM5, GNAQ, KANK2, FGFBP1, TRAF6, CDC42, IDO1, DCUN1D1, KPNA6, NUS1P3, TRNAU1AP, IFT70A, MAL, ZNF354A,
INVS, MFAP5, BRWD1, SLFN12, ZNF177, NUDT9, ZNF410, PPP1R13B, TLE1, NAB1, DNM1L, GUCY1B1, ZNF133, CLOCK, DYNC2H1, AP3S1, THBD, PTPRB, MECOM, CAPRIN2, PDXK, CDH6, COL18A1, CAB39, ABCD3,
CDH16, PFDN1, NID2, PORCN, ZNF426, ZSCAN26, PYGL, KTN1, SC5D, TRIM36, CBY1, RAB40AL, MMP10, NUMB, AHCYL1, YTHDC1, SERPINB9, GOLGB1, EXD2, PTGIS, SMAD4, ATF7IP2, GRAMD2B, KAT6A, PPM1B,
EIF4ENIF1, CELSR1, FGF2, PEX2, MFAP3, GALNT1, VDAC1, RIPK2, KBTBD4, NBN, ATXN10, DAPK1, ATRN, EFHC1, DNAJC15, ERCC8, PER3, ZNF8, RNASET2, NR2C1, FAM114A2, ATP5MG, ZSCAN31, DDX52, TMCC1,
DPYD, MTCL1, BBS1, ANKRD10, HDDC2, FRYL, RESF1, NCOA1, ALCAM, IMPA2, MARCHF8, KAZN, ZC3H14, ADCY9, CALM1, MTMR2, CHST2, ID4, EPB41L2, CALB1, IFT52, APOL1, CRYZL1, DPP8, ZNF274,
SH3GL3, PANK2, TPD52L1, KATNBL1, A4GNT, CEP112, MATCAP2, ANXA4, HOMER1, ARMC8, CLCC1, NCOA4, SLC35A1, SAP130, PLPBP, ELF2, SRP14, CSTF3, PSEN1, TUSC3, ZNF204P, ESR1, STX18, RIOX1, CERK,
FBXO3, CRNN, PINK1, JADE1, LILRA2, UBAP1, LZTS3, OTUD3, RWDD3, PURA, SUPT3H, LCMT2, PLCE1, ZNF415, DNAJC16, ZNF395, FAM149A, ACKR5, ZNF304, RNF103, TCP11L1, KCNK1, RHOF, MFAP3L, BBOF1,
IQCK, CES2, ZSCAN9, ZNF350, C8B, MPHOSPH9, TENM1, ZNF140, DIP2C, PRKRA, ZNF606, CDC14B, CYP1B1, LAPTM4B, OSBPL11, PCSK5, SYN2, S100A4, CDK12, WDFY3, ORC4, PRR5L, NAA35, ZFP2, ERBB2,
PYGO1, PGAP3, CTNNA1, TSPAN1, NNMT, RRAS2, PLAAT4, ADAMTSL3, MAN1A2, GNE, RAB2A, COL4A3, TRMT1L, RANBP17, VCAN, UNC13B, GNAI3, THAP1, FOLR3, IL15, PKNOX1, DENND1B, ECHDC2, CCNA1, FTSJ1,
SULT1C2, ALDH7A1, BAG5, ZNF239, SYNE2, PKD2, LAMA3, GRB14, OTUD4, CELSR2, CCNI, DRD4, LPP

Gene list: SKOV3
